RQC complex
Arabidopsis thaliana, Gene Ontology annotations

A multiprotein complex that forms a stable complex with large ribosomal subunits (60S in eukaryotes and 50S in prokaryotes) containing stalled polypeptides and triggers their degradation (ribosomal quality control). In budding yeast, this complex includes Cdc48p, Rkr1p, Tae2p, Rqc1p, Npl4p and Ufd1p proteins.

Identifier: GO:1990112
Synonyms: ribosome quality control complex; ribosome-bound quality control complex
Parent terms: is a protein-containing complex
Aspect: cellular component
Evidence codes: IBA biological aspect of ancestor; IEA electronic annotation

Genes annotated directly (3):
- AT2G46900 (transcription factor-like protein): part of, IBA
- AT5G58410 (HEAT/U-box domain-containing protein): part of, IEA; IBA
- emb1441 (zinc knuckle (CCHC-type) family protein): part of, IBA
